Organism: Homo sapiens
Source: Human Reference Atlas ASCT+B tables
Organ: allen brain
References: Siletti, Kimberly et al. 2022. "Transcriptomic diversity of cell types across the adult human brain." bioRxiv. https://doi.org/10.1101/2022.10.12.511898; https://doi.org/10.1101/2022.10.12.511898

Gene markers (2):
CTD-2008L17.2, LAMA3

Cell type: CGE_280, allen brain
Located in: gray matter of forebrain
